Organism: Danio rerio
Source: FishEnrichr library Phenotype GeneRIF Predicted zscore
Set type: genes predicted for the term from their co-expression with genes already linked to it

Genes (104):
serpinh1b, cyp26c1, fgfr1a, rpl36, foxa2, pitx3, neurog1, hes6, cdx4, akt2, notch3, col18a1a, enc3, gar1, smarca4a, dla, fzd7a, gli2a, panx1a, gspt1l, dlc, lamb1a, vangl2, ybx1, metap2b,
fezf2, prdm12b, ccndx, cdh2, hoxc9a, sulf1, pes1, ube2ib, gli2b, greb1, six3b, rbmx, hes3, ruvbl2, igf2bp1, fgf3, frem1b, sec13, fbl, her8a, wnt5b, meox1, wls, msgn1, meis3,
plod1a, id1, actl6a, her1, isl2a, gpc4, nog1, ephb4b, cemip2, fgf4, ajuba, alcamb, arf1, e2f7, amotl2a, prim1, ssrp1a, boc, cdkn1ca, dpy30, epha4a, ptch2, yap1, cxcl12b, hoxb1a,
tfap2a, sae1, dlx3b, sec31a, her12, nkx6-2, rps19, nrarpa, selenoh, smo, pard6gb, lfng, nr2e1, elavl1a, rab11a, olig4, naca, znf503, her2, ascl1b, dld, hoxd4a, ascl1a, rax, bms1,
nkx6-1, ewsr1a, dbx1b, pou3f2b

Set: somite 14
